GO term: siderophore transmembrane transport
Species: Pseudomonas aeruginosa PAO1
Database: Gene Ontology annotations
Description: The directed movement of siderophores, low molecular weight Fe(III)-chelating substances, from one side of a membrane to the other, by means of some agent such as a transporter or pore.
Identifier: GO:0044718
Synonyms: siderophore membrane transport
Parent terms: is a siderophore transport
Aspect: biological process
Evidence codes: IBA biological aspect of ancestor

Genes annotated directly: involved in, IBA (12):
- PA1365 (siderophore receptor)
- PA4675 (TonB-dependent receptor)
- oprC (copper transport outer membrane porin OprC)
- PA0781 (hypothetical protein)
- pirA (outer membrane receptor FepA)
- PA1613 (hypothetical protein)
- PA1922 (TonB-dependent receptor)
- PA4156 (TonB-dependent receptor)
- hasR (heme uptake outer membrane receptor HasR)
- phuR (heme/hemoglobin uptake outer membrane receptor PhuR)
- PA2289 (hypothetical protein)
- pfeA (ferric enterobactin receptor)
